Organism: Homo sapiens
Source: Harmonizome dataset HMDB Metabolites of Enzymes
Set type: metabolite
Association: protein-metabolite associations by manual literature curation
Measurement: association by literature curation

Genes (10):
- ABCB1 (ATP binding cassette subfamily B member 1)
- CYP1A2 (cytochrome P450 family 1 subfamily A member 2)
- CYP2B6 (cytochrome P450 family 2 subfamily B member 6)
- CYP2C19 (cytochrome P450 family 2 subfamily C member 19)
- CYP2C8 (cytochrome P450 family 2 subfamily C member 8)
- CYP2C9 (cytochrome P450 family 2 subfamily C member 9)
- CYP3A4 (cytochrome P450 family 3 subfamily A member 4)
- CYP3A5 (cytochrome P450 family 3 subfamily A member 5)
- CYP3A7 (cytochrome P450 family 3 subfamily A member 7)
- SCN5A (sodium voltage-gated channel alpha subunit 5)

Gene set: Carbamazepine
A dibenzoazepine that is 5H-dibenzo[b,f]azepine carrying a carbamoyl substituent at the azepine nitrogen, used as an anticonvulsant. (Chemical Entities of Biological Interest Ontology, CHEBI_3387)
Link: http://www.hmdb.ca/metabolites/HMDB14704
